SOX15 (SRY-box transcription factor 15)
Homo sapiens, ChEA3 tissue library, breast

Content: genes co-expressed with the factor in samples of this tissue

Co-expressed genes (300):
GJB5, CALML3, EFNB1, ZBED2, MMP28, DUSP7, KRT5, RAET1G, SLC2A9, KRT6A, KRT14, SERPINB5, BNC1, SFN, KRT17, SPRR1B, GPR87, THSD1, COL17A1, IGFL3, TP63, ITGB4, HAS3, SDC1, CDH3,
FERMT1, RNASE7, LAMB3, C1orf74, RAB38, PERP, AREG, PNLIPRP3, PPP1R14C, SERPINB8, NLRP3P1, COL4A6, KRT16, NSG1, FAT2, NDFIP2, NIPAL4, SLC6A15, SLC16A1, CARD18, C22orf23, HOXA1, NECTIN1, HTR7, ARHGEF4,
DSC3, RAB7B, IRF6, CCNA1, LIMA1, CCDC8, KRT6B, S100A2, FLRT3, CSTA, DSG3, ANXA8, MICAL2, IL20RB, PLEK2, P3H2, CLCA2, TGFA, ARSI, SPINK6, SUGCT, RTTN, MPZL2, LAMC2, PKP1,
TNS4, TRIM29, ITGA6, TENM2, CDH13, ANXA8L1, LGALS7, LPAR3, PLCH2, HNRNPA1P33, PORCN, SLC35F3, LAMA3, KCTD11, CTSC, IVL, GALNT18, IRX4, ADGRF4, HES2, PLA2G4A, EOGT, MICALL1, HEPHL1, CPA4,
SLC6A11, ADTRP, SH2D5, SLC31A2, LPCAT2, TSLP, TMBIM1, TINAGL1, KLF5, CD109, CERS3, LUZP1, CLSTN1, PRNP, GJB2, COL7A1, ATP10D, C1orf116, DUOX1, GM2A, FST, EXT2, CTSV, LAD1, HSPA4L,
PGLYRP3, SERPINB13, TUBB6, ITGA3, MOB3B, PI4K2A, MSMO1, CDHR1, NRG1, SERINC2, ELOVL4, GPR153, PTPRZ1, TLCD3A, SLC2A1, KRT75, CWH43, KDSR, LRAT, GNA15, FOLR3, DGKA, KRT6C, RTKN, DSE,
F3, FGFBP1, PARD6G, DCBLD1, TM7SF3, UCN2, ARTN, CLTB, TMEM154, RGS20, FSCN1, ARRDC4, TMEM117, CBR1, IL1RAP, CNTN3, LGALS7B, FBXO2, GSTP1, FGF11, CLCA4, SLC20A1, GJB3, IFNWP19, TMEM256-PLSCR3,
PTGFRN, ENTPD3, RPS6KA1, AMOTL1, DKK3, NIPAL1, FABP5, CLMB, MMP10, EPGN, TGM1, SACK1G, TXNDC17, VSNL1, TBC1D2, BICD2, NTF4, HMGCR, B3GNT8, CARD10, AJUBA, TMEM79, IFNE, MYL7, EXOC6B,
BMP1, LIMK2, EFNB2, MYO1E, MCC, RASSF6, ENTPD7, TNFRSF10A, CES2, TUBA4A, ITGB6, PTHLH, MARVELD1, SLC22A15, PYGL, NXN, TNFAIP1, GNAL, KCTD1, NEFM, ATP1B3, RASSF10, PAK6, LRRC8A, BLCAP,
TSPAN1, SNAI2, NEFL, TPST1, SIRPA, HEPH, ADGRA3, TNFRSF10D, RHOD, FBLIM1, MRGPRX4, SH3BP1, C1QTNF12, PLCB3, DMKN, PKP2, ETHE1, IFNK, SH3TC1, KHSRPP1, PITPNM3, ATOSB, FN1, FAT1, CYP27B1,
ANXA3, JAG1, SEMA3F, AHNAK2, SCPEP1, TLL1, SLC38A5, GALNT2, TRNP1, ASPHD2, KANK4, DUOXA1, GJA5, HTRA1, UBA6, NCLN, SLC39A10, SLC20A2, NCS1, GSDME, S100A14, RPSAP41, ADAM23, WNT7A, KRT16P2,
TREM2, RNF217, ENDOD1, NUDT11, FMNL2, KIAA0930, DSP, TMEM63B, CARD17P, CDA, RNF145, CHST3, CAPNS2, CAST, PTPN13, SOWAHC, PKP3, SLC7A5, IFFO2, GALNT3, CAMSAP2, SHC1, ITGA2, SH3PXD2A, ALS2CL
